Organism: Rattus norvegicus
Source: Rat Genome Database Pathway Ontology annotations
Evidence codes: IMP mutant phenotype; ISO sequence orthology

Genes annotated directly (10):
- Agrp (agouti related neuropeptide): ISO PMID:15189116
- Cd40lg (CD40 ligand): ISO PMID:21817098
- Lepr (leptin receptor): ISO PMID:17229951
- Lepr_v2: ISO PMID:17578380
- Mc4r (melanocortin 4 receptor): ISO PMID:15189116
- Pcsk1 (proprotein convertase subtilisin/kexin type 1): ISO PMID:11874690; ISO PMID:15189116
- Pomc (proopiomelanocortin): ISO PMID:11874690; ISO PMID:15189116
- Prlh (prolactin releasing hormone): IMP PMID:15854142
- Prlhr (prolactin releasing hormone receptor): IMP PMID:15854142
- Sdc1 (syndecan 1): ISO PMID:15189116

Pathway: obesity pathway
Obesity, usually defined as 20% or more excess body weight, constitutes a major public health problem and an independent risk factor for a number of conditions such as hypertension and diabetes. Deregulation of energy homeostasis, of various metabolic and signaling pathways, genetic and environmental aspects, all can contribute to the development of an obese state.
Identifier: PW:0000540
Synonyms: obesity disease pathway
Parent terms: is a nutritional disorder pathway
